# NADP+ binding

Organism: Rattus norvegicus
Source: Gene Ontology annotations
Aspect: molecular function
Evidence codes: IDA direct assay; IEA electronic annotation; ISO sequence orthology; ISS sequence or structural similarity

Binding to the oxidized form, NADP+, of nicotinamide-adenine dinucleotide phosphate, a coenzyme involved in many redox and biosynthetic reactions.

Genes annotated directly (7):
- Akr1b15 (aldo-keto reductase family 1 member B15): enables, IDA PMID:20709016
- Hsd17b1 (hydroxysteroid (17-beta) dehydrogenase 1): enables, IEA; ISO
- Akr7a3 (aldo-keto reductase family 7 member A3): enables, IDA PMID:11839745
- Me3 (malic enzyme 3): enables, IEA; ISO
- Akr1b10 (aldo-keto reductase family 1 member B10): enables, IDA PMID:20709016
- Gmds (GDP-mannose 4, 6-dehydratase): enables, ISS; IEA; ISO
- Akr1c2 (aldo-keto reductase family 1, member C2): enables, ISO

Identifier: GO:0070401
Synonyms: NADP (oxidized) binding; oxidized NADP binding; oxidized nicotinamide adenine dinucleotide phosphate binding
Parent terms: is a anion binding; is a NADP binding
